Organism: Mus musculus
Source: Gene Ontology annotations
Aspect: biological process
Evidence codes: IEA electronic annotation; IMP mutant phenotype; ISO sequence orthology; ISS sequence or structural similarity

Genes annotated directly (6):
- Aurka (aurora kinase A): involved in, ISS; ISO
- Ccdc66 (coiled-coil domain containing 66): involved in, IMP PMID:40729374
- Hdac6 (histone deacetylase 6): involved in, IEA; ISO
- Map4 (microtubule-associated protein 4): involved in, ISO
- Nedd9 (neural precursor cell expressed, developmentally down-regulated gene 9): involved in, ISS; ISO
- Rrp7a (ribosomal RNA processing 7 homolog A): involved in, ISS; IEA

Genes annotated directly: acts upstream of or within, ISO (7):
- Mark4 (MAP/microtubule affinity regulating kinase 4)
- Cdk1 (cyclin dependent kinase 1)
- Ttll1 (tubulin tyrosine ligase-like 1)
- Lrrc49 (leucine rich repeat containing 49)
- Tpgs1 (tubulin polyglutamylase complex subunit 1)
- Cstpp1 (centriolar satellite-associated tubulin polyglutamylase complex regulator 1)
- Tpgs2 (tubulin polyglutamylase complex subunit 2)

Further genes annotated to more specific terms (1):
Kif19a

GO term: cilium disassembly
A cellular process that results in the breakdown of a cilium.
Identifier: GO:0061523
Synonyms: cilium resorption
Parent terms: is a cilium organization; is a organelle disassembly
Child terms with annotated genes: axonemal microtubule depolymerization (1)
